protein binding (part 11 of 61)
Homo sapiens, Gene Ontology annotations

Binding to a protein.

Identifier: GO:0005515
Synonyms: protein amino acid binding
Parent terms: is a binding
Child terms with annotated genes: SNARE binding (98); opsonin binding (21); complement binding (25); farnesylated protein binding (1); G-protein alpha-subunit binding (31); fibronectin binding (29); p53 binding (71); opsin binding (5); dystroglycan binding (12); signaling receptor binding (1356); calmodulin binding (123); lamin binding (17); profilin binding (12); beta-catenin binding (105); cytoskeletal protein binding (962); transcription factor binding (592); Wnt-protein binding (31); growth factor binding (128); enzyme binding (2112); protein domain specific binding (603); cytokine binding (142); clathrin binding (47); cyclin binding (32); hemoglobin binding (9); GTP-dependent protein binding (24); beta-2-microglobulin binding (11); kininogen binding (2); heat shock protein binding (133); translation initiation factor binding (33); G-protein beta-subunit binding (24); G-protein gamma-subunit binding (2); haptoglobin binding (2); ubiquitin-like protein binding (112); copper-dependent protein binding (2); GTPase activating protein binding (12); apolipoprotein binding (18); very-low-density lipoprotein particle binding (5); inhibin binding (4); nodal binding (6); co-receptor binding (13); histone binding (172); identical protein binding (2226); X11-like protein binding (1); ATP-dependent protein binding (7); SMC family protein binding (1); laminin binding (25); proteoglycan binding (40); angiostatin binding (4); phosphatidylinositol 3-kinase binding (27); insulin binding (5); insulin receptor substrate binding (13); transmembrane transporter binding (148); S100 protein binding (14); alpha-catenin binding (11); gamma-catenin binding (12); dynein light chain binding (9); dynein heavy chain binding (14); dynein intermediate chain binding (37); TRAIL binding (5); SMAD binding (79)
Aspect: molecular function
Further genes annotated only to more specific terms: 1014
Evidence codes: IDA direct assay; IMP mutant phenotype; IPI physical interaction; ISS sequence or structural similarity; TAS traceable author statement

Genes annotated directly, continued:
- RPAP3: enables, IPI with DNAAF10 PMID:18538670; IPI with HSP90AA1 PMID:19875381; IPI with PIH1D1, UXT, RUVBL2, RUVBL1 PMID:20864032; IPI with TERF1 PMID:21044950; 22 more
- STRN: enables, IPI with PPP2R1A PMID:17540176; IPI with STK25 PMID:18782753; IPI with PPP2R1A PMID:18782753; IPI with PPP2CA PMID:18782753; 46 more
- GCH1: enables, IPI with AHSA1 PMID:16696853; IPI with GCHFR PMID:16696853; IPI with CSNK2A1 (occurs in astrocyte) PMID:19294699; IPI with YWHAZ PMID:21988832; 3 more
- FAF1 (Fas associated factor 1): enables, IPI with DEDD PMID:15688372; IPI with FADD PMID:15688372; IPI with VCP PMID:15743842; IPI with VCP PMID:18775313; 6 more
- SH3D19: enables, IPI with ADAM10 PMID:15280379; IPI with ADAM17 PMID:15280379; IPI with ADAM9 PMID:15280379; IPI with ADAM15 PMID:15280379; 4 more
- PSMB2: enables, IPI with PSMA1 PMID:14733938; IPI with PSMB5 PMID:14733938; IPI with PSMB3 PMID:14733938; IPI with PSMB1 PMID:17948026; 34 more
- C1QTNF9B: enables, IPI with C1QTNF9 PMID:19666007; IPI with C1QTNF9 PMID:28514442; IPI with C1QTNF9 PMID:33961781; IPI with C1QTNF9 PMID:40205054
- MTFR2: enables, IPI with ALAS1 PMID:25416956; IPI with TRIM23 PMID:25416956; IPI with MAGEA12 PMID:25416956; IPI with GOLGA2 PMID:25416956; 1 more
- PCGF2: enables, IPI with CBX7 PMID:19636380; IPI with PHC1 PMID:19636380; IPI with RING1 PMID:19636380; IPI with PHC2 PMID:19636380; 52 more
- KRT75: enables, IPI with UniProtKB:A2BDD9 PMID:32296183; IPI with GOLGA6L9 PMID:32296183; IPI with NDC80 PMID:32296183; IPI with TNPO2 PMID:32296183; 118 more
- ADORA2A: enables, IPI with RB1 PMID:11571652; IPI with UniProtKB:P31424-1 PMID:12189203; IPI with CYTH2 PMID:16027149; IPI with USP4 PMID:16339847; 15 more
- RIPK2 (receptor interacting serine/threonine kinase 2): enables, IPI with CARD16 PMID:11432859; IPI with CARD16 PMID:11536016; IPI with CARD16 PMID:15383541; IPI with CARD6 PMID:16418290; 28 more
- RNASE7 (ribonuclease A family member 7): enables, IPI with RNH1 PMID:28514442; IPI with RNH1 PMID:33961781
- KRT82: enables, IPI with HGS PMID:32296183; IPI with KRT34 PMID:32296183; IPI with KRT15 PMID:32296183; IPI with COL8A1 PMID:32296183; 8 more
- MAGEA11: enables, IPI with PHYH PMID:16189514; IPI with IL11 PMID:16189514; IPI with CDKN2B PMID:16189514; IPI with MLF1 PMID:16189514; 100 more
- SHROOM4: enables, IPI with GRID2IP PMID:36115835; IPI with MPDZ PMID:36115835; IPI with DLG4 PMID:36115835; IPI with APBA1 PMID:36115835; 21 more
- ZNF513: enables, IPI with KAT5 PMID:25416956; IPI with DNMT3A PMID:32296183; IPI with UQCRC1 PMID:32814053
- FAABTP: enables, IPI with BSCL2 PMID:16189514; IPI with BSCL2 PMID:25416956; IPI with BSCL2 PMID:31515488; IPI with SERTM1 PMID:32296183; 34 more
- UBASH3B (ubiquitin associated and SH3 domain containing B): enables, IPI with UBC PMID:17599067; IPI with SYK PMID:20585042; IPI with DOC2A PMID:24722188; IPI with SPRY2 PMID:25416956; 45 more
- UNKL: enables, IPI with RAC1 PMID:20148946; IPI with SMARCD2 PMID:20148946; IPI with POLR1C PMID:32296183; IPI with FRS3 PMID:32296183; 22 more
- ARHGEF26: enables, IPI with CASK PMID:32203420; IPI with DLG1 PMID:32203420; IPI with SCRIB PMID:32203420; IPI with CASK PMID:32707033; 27 more
- KIF16B: enables, IPI with LGALS3 PMID:32296183; IPI with PRKAA2 PMID:32296183; IPI with GABARAPL2 PMID:32296183; IPI with IL16 PMID:32296183; 4 more
- HTRA4: enables, IPI with HTRA3 PMID:25002585; IPI with HTRA1 PMID:25002585; IPI with UniProtKB:P02666 PMID:31036715; IPI with XIAP (occurs in microtubule) PMID:31036715; 6 more
- CLDN14: enables, IPI with MAL PMID:32296183; IPI with CTXN3 PMID:32296183; IPI with PLLP PMID:32296183; IPI with MPDZ PMID:36115835; 19 more
- WBP1: enables, IPI with WWOX PMID:15064722; IPI with YAP1 PMID:25283809; IPI with ZMYND10 PMID:32296183; IPI with EPN2 PMID:32296183; 3 more
- LCE1A: enables, IPI with CYSRT1 PMID:32296183; IPI with VWC2L PMID:32296183; IPI with LCE2B PMID:32296183; IPI with TSPAN4 PMID:32296183; 63 more
- DEFB108B: enables, IPI with AQP6 PMID:32296183; IPI with GPR152 PMID:32296183; IPI with SLC13A4 PMID:32296183
- SPOPL: enables, IPI with SPOP PMID:22632832; IPI with KPNA5 PMID:25416956; IPI with KPNA5 PMID:31515488; IPI with ATF2 PMID:32296183; 5 more
- NUDT4B: enables, IPI with NUDT10 PMID:33961781
- RPL8: enables, IPI with MAP3K14 PMID:14743216; IPI with MAP3K14 PMID:31980649
- NRSN2: enables, IPI with SGTA PMID:32296183
- MSRB1: enables, IPI with CLU PMID:23805218; IPI with APP PMID:28579431; IPI with CYSRT1 PMID:32296183; IPI with TRIM27 PMID:32296183; 2 more
- ALKAL2: enables, IPI with ALK (occurs in intracellular vesicle) PMID:26418745
- LNCPRESS1: enables, IDA (part of negative regulation of protein localization to chromatin; part of positive regulation of stem cell population maintenance; has input SIRT6; directly positively regulates lncRNA binding) PMID:27912097
- ZNF320: enables, IPI with KRTAP10-5 PMID:25416956; IPI with KRTAP10-7 PMID:25416956
- MAG: enables, IPI with SIGLEC15 PMID:32822567; IPI with SIGLEC8 PMID:32822567; IPI with SIGLEC9 PMID:32822567
- EEA1: enables, IPI with RAB5A PMID:10491193; IPI with RAB5B PMID:10491193; IPI with UniProtKB:Q63635 PMID:10506127; IPI with RAB5A PMID:11870209; 14 more
- PCNT: enables, IPI with DISC1 (occurs in centrosome; occurs in chromosome, centromeric region) PMID:12812986; IPI with DISC1 (occurs in centrosome; occurs in chromosome, centromeric region) PMID:15094396; IPI with KIZ PMID:16980960; IPI with DISC1 PMID:18955030; 8 more
- ACVR1B: enables, IPI with IGSF1 PMID:11266516; IPI with TGFBRAP1 PMID:11278302; IPI with SNX2 PMID:11279102; IPI with ACVR1B PMID:11389842; 15 more
- ZNF566: enables, IPI with EXOC8 PMID:32296183; IPI with MAGOHB PMID:32296183; IPI with KIF9 PMID:32296183; IPI with SPRED1 PMID:32814053
- ANKRD26P1: enables, IPI with MAGEA6 PMID:25416956
- AZIN2: enables, IPI with OAZ2 PMID:17900240; IPI with OAZ1 PMID:17900240; IPI with OAZ3 PMID:17900240; IPI with OAZ3 PMID:25416956; 1 more
- ZNF624: enables, IPI with MTUS2 PMID:25416956; IPI with MTUS2 PMID:25910212; IPI with GOLGA6L9 PMID:32296183; IPI with KRTAP12-2 PMID:32296183; 3 more
- CNTNAP4 (contactin associated protein family member 4): enables, IPI with TIAM1 PMID:23395182; IPI with GRID2IP PMID:36115835; IPI with MPDZ PMID:36115835; IPI with DLG4 PMID:36115835; 19 more
- ZNHIT2: enables, IPI with CD2BP2 PMID:28514442; IPI with RUVBL1 PMID:28514442; IPI with RUVBL2 PMID:28561026; IPI with CD2BP2 PMID:32296183; 6 more
- ZNF461 (zinc finger protein 461): enables, IPI with MDFI PMID:32296183
- GRXCR1: enables, IPI with SDCBP PMID:32296183; IPI with ALAS1 PMID:32296183; IPI with CAP2 PMID:32296183; IPI with INCA1 PMID:32296183; 4 more
- NAA40: enables, IPI with UniProtKB:P62805 PMID:25619998; IPI with BTF3 PMID:32296183
- IL10RA: enables, IPI with IL10 PMID:11485736; IPI with UniProtKB:P17150 PMID:12093920; IPI with IL10 PMID:12513909; IPI with UniProtKB:P03180 PMID:15837194; 32 more
- FAM91A1: enables, IPI with GOLGA4 PMID:29084197; IPI with UniProtKB:Q8K0F1 PMID:29084197; IPI with GOLGA1 PMID:29084197; IPI with TBC1D23 PMID:29084197; 1 more
- ELF4: enables, IPI with RUNX1 PMID:10207087; IPI with RUNX1 PMID:14970218; IPI with PML PMID:14976184
- ZNF599: enables, IPI with MTUS2 PMID:25416956; IPI with TSGA10 PMID:25416956; IPI with NDEL1 PMID:25416956; IPI with GOLGA6L9 PMID:32296183; 18 more
- SMIM22: enables, IPI with CANX, DDOST, SQLE PMID:29765154
- ARIH1: enables, IPI with UBE2L3 PMID:10521492; IPI with EIF4E2 PMID:14623119; IPI with CUL1 PMID:21145461; IPI with UBE2L3 PMID:21532592; 11 more
- METAP1: enables, IPI with GLRX3 PMID:32296183; IPI with INCA1 PMID:32296183; IPI with NBR1 PMID:32296183; IPI with PLEKHG4 PMID:32296183; 2 more
- KLF17: enables, IPI with CIB3 PMID:25416956; IPI with CIB3 PMID:32296183
- MPI (mannose phosphate isomerase): enables, IPI with HIP1 PMID:32814053; IPI with PRPF40A PMID:32814053; IPI with LAMP2 PMID:32814053; IPI with CASP6 PMID:32814053
- BCL2L2: enables, IPI with BCL2L11 PMID:15694340; IPI with BID PMID:15694340; IPI with BIK PMID:15694340; IPI with UniProtKB:Q91ZE9 PMID:15694340; 80 more
- HSF1 (heat shock transcription factor 1): enables, IPI with MAPK3 PMID:10747973; IPI with MAPK8 PMID:10747973; IPI with FKBP4 PMID:11583998; IPI with YWHAE PMID:12917326; 47 more
- PIBF1: enables, IPI with HTT PMID:17500595; IPI with PCM1 PMID:26297806; IPI with CEP63 PMID:26297806; IPI with PCM1 PMID:26638075; 2 more
- TLR6: enables, IPI with TLR2, CD14, CD36 PMID:16880211; IPI with TLR4 PMID:20037584; IPI with TLR2 PMID:20067962; IPI with TLR2 PMID:23155421; 2 more
- PSMD5: enables, IPI with PSMC2 PMID:16189514; IPI with PSMC2 PMID:19490896; IPI with PSMC1 PMID:19490896; IPI with PSMC2 PMID:21516116; 21 more
- EGFL7: enables, IPI with HOXA1 PMID:21653829; IPI with RASSF10 PMID:32296183; IPI with HGS PMID:32296183; IPI with HOXA1 PMID:32296183; 5 more
- BAK1: enables, IPI with UniProtKB:P03247 PMID:10381623; IPI with UniProtKB:P70444 PMID:10950869; IPI with BAX PMID:11571294; IPI with BID (occurs in membrane) PMID:12624108; 60 more
- RAB39A: enables, IPI with BECN1 PMID:24349490; IPI with GOLGA2 PMID:25416956; IPI with BLZF1 PMID:25416956; IPI with RAB10 (occurs in nucleus) PMID:26824392; 8 more
- PTPRCAP (protein tyrosine phosphatase receptor type C associated protein): enables, IPI with DCDC2 PMID:32296183
- ATP23: enables, IPI with FRS3 PMID:32296183; IPI with HR PMID:32296183; IPI with FOXH1 PMID:32296183; IPI with STK16 PMID:32296183; 24 more
- HDAC7: enables, IPI with YWHAZ PMID:15161933; IPI with UniProtKB:P08393 PMID:15194749; IPI with SFN PMID:15778465; IPI with FOXP3 PMID:17360565; 66 more
- BNIP1: enables, IPI with ZW10 PMID:15272311; IPI with SEC22B PMID:15272311; IPI with NAPA PMID:15272311; IPI with RINT1 PMID:15272311; 20 more
- SLC16A12: enables, IPI with CD79A PMID:32296183; IPI with GJA8 PMID:32296183; IPI with AQP6 PMID:32296183; IPI with FXYD3 PMID:32296183
- PARM1: enables, IPI with UBQLN2 PMID:32296183
- CYTIP: enables, IPI with CYTH1 PMID:11867758; IPI with CYTH1 PMID:28514442; IPI with CYTH1 PMID:32296183; IPI with MCRS1 PMID:32296183; 30 more
- OSR2: enables, IPI with PSMA3 PMID:25416956; IPI with KRTAP6-1 PMID:32296183
- UBE2H (ubiquitin conjugating enzyme E2 H): enables, IPI with TAL1 PMID:20028976; IPI with UniProtKB:P43356 PMID:20864041; IPI with MAGEC2 PMID:20864041; IPI with HTT PMID:32814053; 1 more
- AQP1: enables, IPI with TRIP6 PMID:16189514; IPI with MDFI PMID:16189514; IPI with APP PMID:18509662; IPI with MDFI PMID:19060904; 130 more
- PISD: enables, IPI with CIDEB PMID:32296183
- PSMC4 (proteasome 26S subunit, ATPase 4): enables, IPI with PSMD10 PMID:12525503; IPI with PSMD10 PMID:16189514; IPI with PSMC5 PMID:16189514; IPI with PSMD4 PMID:16990800; 33 more
- TRRAP: enables, IPI with E2F1 PMID:11418595; IPI with E2F4 PMID:11418595; IPI with ATXN7 (occurs in SAGA complex) PMID:15115762; IPI with MYC PMID:17314511; 6 more
- CCL16: enables, IPI with CCL5 PMID:28381538; IPI with UBQLN2 PMID:32296183
- C1orf35: enables, IPI with SDCBP2 PMID:16189514; IPI with THAP1 PMID:16189514; IPI with CEP70 PMID:19060904; IPI with TERF1 PMID:21044950; 43 more
- CRTC3: enables, IPI with YWHAG PMID:20936779; IPI with YWHAG PMID:28514442; IPI with YWHAE PMID:30611118; IPI with CA13 PMID:32296183; 4 more
- CEMIP: enables, IPI with HSPA5 PMID:23990668; IPI with COPA PMID:25051373; IPI with PHKB PMID:25051373
- FBP2: enables, IPI with FBP1 PMID:25416956; IPI with FBP1 PMID:25910212; IPI with FBP1 PMID:28514442; IPI with FBP1 PMID:31515488; 6 more
- UBR2: enables, IPI with UniProtKB:P12504 PMID:22190034; IPI with ATXN3 PMID:30455355; IPI with SUOX PMID:32296183; IPI with PKN1 PMID:32296183
- COX16: enables, IPI with MT-CO2 PMID:29355485; IPI with SCO2 PMID:29381136; IPI with SCO1 PMID:29381136; IPI with MT-CO2 PMID:29381136; 2 more
- CD300LB: enables, IPI with CD300C PMID:20959446; IPI with CD300E PMID:20959446; IPI with CD300LF PMID:20959446; IPI with CD300A PMID:20959446; 6 more
- TTC9C: enables, IPI with TADA2A PMID:25416956; IPI with MEOX2 PMID:25416956; IPI with SKP1 PMID:25416956; IPI with GOLGA2 PMID:25416956; 17 more
- WDR43: enables, IPI with UTP4 PMID:22916032; IPI with UTP15 PMID:24219289; IPI with UTP4 PMID:24219289; IPI with UTP4 PMID:28514442; 4 more
- TRAPPC6A: enables, IPI with TRAPPC3 PMID:16189514; IPI with TRAPPC3 PMID:16828797; IPI with TRAPPC3 PMID:18930054; IPI with RAB3IP (occurs in centrosome) PMID:21273506; 42 more
- ETFB: enables, IPI with ETFA PMID:27499296; IPI with ETFRF1 PMID:27499296; IPI with ETFA PMID:33961781; IPI with ETFRF1 PMID:33961781; 2 more
- MYG1: enables, IPI with ARL6IP1 PMID:25416956; IPI with AGTRAP PMID:25416956; IPI with FAM9B PMID:25416956; IPI with TMEM239 PMID:25416956; 46 more
- DES: enables, IPI with SYNM PMID:11353857; IPI with EPPK1 PMID:16923132; IPI with MLH1 (occurs in nucleus) PMID:20706999; IPI with MTM1 (occurs in Z disc; occurs in sarcolemma) PMID:21135508; 54 more
- PCDHGB1: enables, IPI with WFS1 PMID:32814053; IPI with HTT PMID:32814053
- PPCDC: enables, IPI with PPIG PMID:25416956; IPI with FOXR1 PMID:25416956; IPI with SREK1IP1 PMID:25416956; IPI with NTAQ1 PMID:25416956; 13 more
- STON2: enables, IPI with UniProtKB:P21707 PMID:11454741; IPI with EPS15 PMID:18200045; IPI with EPS15L1 PMID:18200045; IPI with EPS15 PMID:19380743; 6 more
- CCDC88B: enables, IPI with DTNB PMID:32296183; IPI with USP2 PMID:32296183; IPI with HCK PMID:32296183; IPI with HOXB5 PMID:32296183; 33 more
- RWDD4: enables, IPI with NOAZFP PMID:28514442; IPI with NOAZFP PMID:32296183; IPI with HEXB PMID:32814053; IPI with NOAZFP PMID:33961781; 1 more
- CCDC85A (coiled-coil domain containing 85A): enables, IPI with UniProtKB:Q05BL1 PMID:32296183; IPI with SYTL5 PMID:32296183
- RAI14: enables, IPI with YWHAZ PMID:15161933; IPI with YWHAZ PMID:28514442; IPI with YWHAZ PMID:33961781; IPI with YWHAZ PMID:35271311
- SOD2 (superoxide dismutase 2): enables, IPI with CEP70 PMID:32296183
- ZMAT2 (zinc finger matrin-type 2): enables, IPI with OPTN PMID:20195357; IPI with HTT PMID:23275563; IPI with FSD2 PMID:25416956; IPI with ZBTB14 PMID:25416956; 52 more
- FBXL14: enables, IPI with SNAI1 PMID:19955572; IPI with SNAI1 PMID:25203322; IPI with SKP1 PMID:27705803; IPI with SKP1 PMID:28514442; 3 more
- TSN (translin): enables, IPI with TSNAX PMID:21552258; IPI with GIT2 PMID:21988832; IPI with TSNAX PMID:26496610; IPI with TSNAX PMID:28514442; 11 more
- SDIM1: enables, IPI with DNAJB4 PMID:21255413
- HEY2: enables, IPI with NCOR1 PMID:11486045; IPI with UniProtKB:Q60520 PMID:11486045; IPI with SIRT1 PMID:12535671; IPI with HEYL PMID:21454491; 21 more
- TEAD4: enables, IPI with WWTR1 PMID:16189514; IPI with YAP1 PMID:18579750; IPI with WWTR1 PMID:19324877; IPI with WWTR1 PMID:20972459; 58 more
- FCN1: enables, IPI with UniProtKB:Q2TS39 PMID:17581635; IPI with PTX3 PMID:19632990; IPI with FFAR2 PMID:21037097; IPI with CRP PMID:21037097; 4 more
- NPIPA7: enables, IPI with HMBOX1 PMID:25416956; IPI with TRAF4 PMID:25416956
- PRPF4: enables, IPI with PPIH PMID:16723661; IPI with PPIH PMID:19615732; IPI with PPIH PMID:22365833; IPI with GPKOW PMID:22365833; 8 more
- TOE1: enables, IPI with TP53 PMID:19508870; IPI with APP PMID:32814053
- ARSI: enables, IPI with KRT40 PMID:25416956
- AVPR1B: enables, IPI with RAMP1 (occurs in plasma membrane) PMID:39083597
- PTPRR: enables, IPI with MAPK1 PMID:10601328; IPI with MAPK14 PMID:10601328; IPI with MAPK14 PMID:23932588; IPI with MAPK1 PMID:25241761; 6 more
- ZNF467: enables, IPI with KRTAP12-3 PMID:32296183; IPI with LMO4 PMID:32296183; IPI with TLE5 PMID:32296183; IPI with L3MBTL2 PMID:32296183
- POLR2K: enables, IPI with SH3KBP1 PMID:32296183
- PCSK9: enables, IPI with LDLR PMID:17461796; IPI with LDLR PMID:18250299; IPI with LDLR PMID:18753623; IPI with ANXA2 (occurs in plasma membrane) PMID:18799458; 8 more
- COL4A2: enables, IPI with COL4A1 PMID:12011424
- OCRL: enables, IPI with RAC1 PMID:12915445; IPI with RAB5A PMID:16902405; IPI with RAB6A PMID:16902405; IPI with RAB8A PMID:16902405; 38 more
- HPSE: enables, IPI with HPSE PMID:12927802; IPI with SDC1 PMID:15292202; IPI with HRG PMID:20561914; IPI with F3 PMID:20634491
- CLMP: enables, IPI with LCN2 PMID:32296183
- RABGGTB: enables, IPI with ARAF PMID:12620389; IPI with WDR4 PMID:25416956; IPI with TAFA1 PMID:25416956; IPI with TMEM25 PMID:25416956; 17 more
- HYDIN (HYDIN axonemal central pair apparatus protein): enables, IPI with PEF1 PMID:32296183
- RALA: enables, IPI with FLNA PMID:10051605; IPI with UniProtKB:O54921 PMID:12839989; IPI with FLNA PMID:16291724; IPI with PPP2R1B PMID:17540176; 19 more
- FBXL6: enables, IPI with SKP1 PMID:19159283; IPI with SKP1 PMID:27705803; IPI with SKP1 PMID:33961781; IPI with SKP1 PMID:40205054
- CLUH: enables, IPI with COA8 PMID:28514442; IPI with COA8 PMID:33961781
- NUMBL: enables, IPI with EGFR PMID:16273093; IPI with RBFOX1 PMID:16713569; IPI with TRAF6 PMID:20079715; IPI with SPSB3 PMID:32296183; 4 more
- STARD3NL: enables, IPI with STARD3 PMID:15718238; IPI with VAPB PMID:24105263; IPI with MOSPD2 PMID:29858488; IPI with MOSPD2 (occurs in endosome) PMID:29858488; 2 more
- POPDC3: enables, IPI with SCRN1 PMID:28514442; IPI with SCRN1 PMID:33961781
- DDX3X: enables, IPI with UniProtKB:P27958-PRO_0000037566 (occurs in host cell nucleus; occurs in host cell cytoplasm) PMID:10074132; IPI with UniProtKB:Q5EG65-PRO_0000037559 (occurs in host cell cytoplasm) PMID:10329544; IPI with UniProtKB:P26664-PRO_0000037517 (occurs in host cell endoplasmic reticulum) PMID:10336476; IPI with UniProtKB:P27958-PRO_0000037566 (occurs in host cell nucleus; occurs in host cell cytoplasm) PMID:17855521; 47 more
- STK32A: enables, IPI with CDC37 PMID:32296183
- VDR: enables, IPI with TAF7 PMID:10409738; IPI with TAF11 PMID:10744685; IPI with UniProtKB:Q9JLI4 PMID:10866662; IPI with MED1 PMID:12403843; 27 more
- GCN1 (GCN1 activator of EIF2AK4): enables, IPI with MYC PMID:17314511; IPI with MYC PMID:20936779; IPI with MYC PMID:38884001
- PARG: enables, IPI with NUDT5 PMID:27257257
- RPL5 (ribosomal protein L5): enables, IPI with PDCD4 PMID:12054647; IPI with RPL23, RPL11, MDM2 PMID:15314173; IPI with NVL PMID:15469983; IPI with NPM1 PMID:16648475; 21 more
- SLC35B4: enables, IPI with CREB3L1 PMID:25416956; IPI with CLDN5 PMID:32296183; IPI with EBAG9 PMID:32296183; IPI with FFAR2 PMID:32296183; 28 more
- DIXDC1: enables, IPI with NDEL1 PMID:17043677; IPI with DVL2 PMID:20823832; IPI with UniProtKB:Q60838 PMID:21189423; IPI with NDEL1 PMID:31413325; 2 more
- ADAM17: enables, IPI with MAD2L1 PMID:10527948; IPI with MAD2L2 PMID:10527948; IPI with DLG1 PMID:12668732; IPI with SH3D19 PMID:15280379; 30 more
- COL5A1: enables, IPI with TIMP1 PMID:20979576; IPI with FN1 PMID:20979576; IPI with MMP2 PMID:20979576; IPI with BMP1 PMID:20979576; 7 more
- KCNB1: enables, IPI with KCNS1 PMID:10484328; IPI with KCNG3 PMID:11852086; IPI with VAPB PMID:33124732; IPI with VAPA PMID:33124732; 20 more
- HPCA: enables, IPI with SLC16A3 PMID:32296183; IPI with PRR35 PMID:32296183; IPI with UniProtKB:P12532 PMID:32296183; IPI with UQCRB PMID:32296183; 10 more
- MAPK14: enables, IPI with PTPRR PMID:10601328; IPI with MAPK3 PMID:11238443; IPI with ZFP36L1 PMID:16189514; IPI with SUPT20H PMID:16751104; 87 more
- SMDT1: enables, IPI with MCU PMID:27099988; IPI with MICU1 PMID:27099988; IPI with MCUR1 PMID:27184846; IPI with MAIP1 PMID:27642048; 5 more
- MOB4: enables, IPI with STRN PMID:18782753; IPI with CTTNBP2NL PMID:18782753; IPI with TRAF3IP3 PMID:18782753; IPI with STRN3 PMID:19156129; 7 more
- DRC2: enables, IPI with DRC1 PMID:34169321
- CD244: enables, IPI with SH2D1A PMID:11489943; IPI with PTPN6 PMID:11489943; IPI with CD48 PMID:15153464; IPI with SH2D1A PMID:15841490; 16 more
- SEC22A: enables, IPI with DTX2 PMID:21516116; IPI with ERLIN1 PMID:25416956; IPI with SFTPC PMID:25416956; IPI with MSR1 PMID:25416956; 113 more
- PDE6H: enables, IPI with COTL1 PMID:25416956; IPI with AGTR1 PMID:25416956; IPI with PRKAB2 PMID:32296183; IPI with POU6F2 PMID:32296183; 3 more
- PHACTR3: enables, IPI with CYB5B PMID:32296183; IPI with PPP1CB PMID:32296183; IPI with PLPP6 PMID:32296183; IPI with CAPNS2 PMID:32296183; 2 more
- UBAC1: enables, IPI with DAZAP2 PMID:16189514; IPI with HTT PMID:17500595; IPI with TRIM2 PMID:21516116; IPI with HTT PMID:23275563; 39 more
- SPANXN2: enables, IPI with CDC14B PMID:32296183; IPI with ZBTB48 PMID:32296183; IPI with ZNF19 PMID:32296183; IPI with TNNI1 PMID:32296183; 43 more
- WWC2: enables, IPI with YWHAZ PMID:15161933; IPI with YWHAZ PMID:35271311
- XDH: enables, IPI with GRIP1 PMID:32296183
- LRRC45: enables, IPI with KXD1 PMID:25416956; IPI with CCDC102B PMID:30404835; IPI with KXD1 PMID:31515488; IPI with ALAS1 PMID:32296183; 7 more
- CMTM2: enables, IPI with STRIT1 PMID:32296183; IPI with SLC7A1 PMID:32296183; IPI with TM4SF4 PMID:32296183; IPI with CYB561 PMID:32296183; 7 more
- MS4A6A: enables, IPI with GPRC5D PMID:32296183
- PPFIBP2: enables, IPI with CRK PMID:19447967; IPI with CRK PMID:26871637; IPI with HSF4 PMID:32296183; IPI with CRK PMID:33961781; 1 more
- FUZ: enables, IPI with CPLANE2 PMID:16189514; IPI with INTU PMID:27173435; IPI with CPLANE2 PMID:32296183; IPI with DDX11 PMID:33961781; 5 more
- PSMC1: enables, IPI with PSMD2 PMID:16189514; IPI with PSMD4 PMID:16990800; IPI with PSMD2 PMID:19060904; IPI with PSMC2 PMID:19490896; 53 more
- SSMEM1: enables, IPI with CLRN2 PMID:32296183; IPI with TMEM218 PMID:32296183; IPI with UniProtKB:A5PKU2 PMID:32296183; IPI with PLPP1 PMID:32296183; 95 more
- MSANTD3: enables, IPI with GSN PMID:32814053; IPI with FGFR3 PMID:32814053; IPI with CHAT PMID:32814053; IPI with GRIN2C PMID:32814053; 1 more
- PM20D2 (peptidase M20 domain containing 2): enables, IPI with RGS12 PMID:32296183; IPI with SIVA1 PMID:32296183; IPI with RP2 PMID:32296183; IPI with KRT75 PMID:32296183; 19 more
- ERRFI1: enables, IPI with SFN PMID:15778465; IPI with EGFR PMID:18046415; IPI with EGFR PMID:18776048; IPI with GRB2 PMID:20936779; 19 more
- LYG1: enables, IPI with VENTX PMID:32296183; IPI with TMEM179B PMID:32296183; IPI with HTT PMID:32814053
- SCP2: enables, IPI with UniProtKB:P49817 (occurs in plasma membrane) PMID:15182174; IPI with CAV1 PMID:15182174; IPI with PEX5 PMID:19584060; IPI with TRIP13 PMID:21516116; 6 more
- DFFB: enables, IPI with DFFA PMID:11371636; IPI with DFFA PMID:19882353; IPI with DFFA PMID:32296183; IPI with DFFA PMID:33961781; 1 more
- NEU1: enables, IPI with CREB3 PMID:25910212; IPI with MGST3 PMID:32296183; IPI with CD79A PMID:32296183; IPI with MUC1 PMID:32296183; 15 more
- ANKRD49: enables, IPI with HIF1AN PMID:17003112; IPI with RAN PMID:24855949; IPI with FKBPL PMID:25036637; IPI with HIF1AN PMID:28514442; 9 more
- LY6G6F (lymphocyte antigen 6 family member G6F): enables, IPI with GRB2 PMID:12852788; IPI with GRB7 PMID:12852788
- ERI1: enables, IPI with SLBP PMID:23329046; IPI with MIF4GD PMID:23804756
- COL13A1: enables, IPI with FN1 PMID:11956183; IPI with HSPG2 PMID:11956183; IPI with NID2 PMID:11956183
- WDR41: enables, IPI with SMCR8 PMID:28195531; IPI with SMCR8, C9orf72 PMID:32303654
- GARIN6: enables, IPI with RAB2A PMID:16189514; IPI with RAB2A PMID:25416956; IPI with FHL3 PMID:25416956; IPI with KRT31 PMID:25416956; 39 more
- CTNNB1: enables, IPI with PTN, PTPRZ1 PMID:10706604; IPI with PTPRZ1 PMID:10706604; IPI with CDH1 PMID:10725230; IPI with APC PMID:10773885; 328 more
- MAGEB18: enables, IPI with TP53 PMID:16189514; IPI with GABPB1 PMID:16189514; IPI with TNIP1 PMID:16189514; IPI with LNX1 PMID:16189514; 16 more
- TBC1D17: enables, IPI with OPTN (occurs in cytoplasmic vesicle) PMID:16189514; IPI with GABARAPL1 PMID:22354992; IPI with MAP1LC3A PMID:22354992; IPI with OPTN (occurs in cytoplasmic vesicle) PMID:22854040
- GJB1: enables, IPI with TMEM120B PMID:32296183; IPI with SERTM1 PMID:32296183; IPI with TMEM218 PMID:32296183; IPI with GPR25 PMID:32296183; 40 more
- YY1AP1: enables, IPI with YY1 PMID:14744866; IPI with YY1 (occurs in nucleus; occurs in nucleoplasm) PMID:14744866; IPI with ATXN1 PMID:16713569; IPI with MAD2L2 PMID:17541814; 5 more
- TICAM2: enables, IPI with TLR4 PMID:17258210; IPI with SARM1 PMID:17258210; IPI with TLR4 PMID:21829704; IPI with TLR4 PMID:21903422; 5 more
- ICA1L: enables, IPI with KIFC3 PMID:25416956; IPI with HGS PMID:32296183; IPI with LMO2 PMID:32296183; IPI with KRT27 PMID:32296183; 12 more
- FANCI: enables, IPI with FANCD2 PMID:17460694; IPI with FANCD2 PMID:20603015; IPI with FAN1 PMID:20603015; IPI with CTDP1 PMID:31240132
- EDDM3B: enables, IPI with SYNE4 PMID:25416956; IPI with TMPRSS2 PMID:32296183; IPI with FFAR2 PMID:32296183; IPI with CLDN7 PMID:32296183; 17 more
- BEND7: enables, IPI with NIF3L1 PMID:16189514; IPI with NIF3L1 PMID:19060904; IPI with CHD2 PMID:25416956; IPI with PIM1 PMID:25416956; 72 more
- EMSY: enables, IPI with CBX1 PMID:16615912; IPI with ZNF646 PMID:25416956; IPI with DDIT3 PMID:25416956; IPI with GET3 PMID:32296183; 7 more
- TTBK2: enables, IPI with CEP164 PMID:22863007; IPI with KLHL12 PMID:25416956; IPI with MAPRE3 PMID:26323690; IPI with MCRS1 PMID:27263857; 4 more
- HMCN1: enables, IPI with ARMS2 PMID:19696174
- ADAMTS10: enables, IPI with FBN1 PMID:21402694; IPI with UniProtKB:P28301 PMID:29758265
- RPL28 (ribosomal protein L28): enables, IPI with DCC PMID:20434207; IPI with CCNDBP1 PMID:21516116; IPI with CCNDBP1 PMID:25416956; IPI with MAPT PMID:26402096; 5 more
- JADE1 (jade family PHD finger 1): enables, IPI with VHL PMID:12169691; IPI with NPHP4 (occurs in perinuclear region of cytoplasm; occurs in cilium) PMID:22654112; IPI with KAT7 PMID:24981860; IPI with YJU2 PMID:25416956; 5 more
- DMRT2: enables, IPI with TLE5 PMID:32296183; IPI with MAGED1 PMID:32296183
- ROBO4 (roundabout guidance receptor 4): enables, IPI with CEP19 PMID:32296183
- CEP162: enables, IPI with CEP290 PMID:23644468; IPI with CEP290 PMID:26638075; IPI with CEP135 PMID:26638075; IPI with CEP120 PMID:26638075
- NOG (noggin): enables, IPI with BMP2 PMID:19804412; IPI with GDF5 PMID:21976273; IPI with BMPR2 PMID:21976273; IPI with GDF5 PMID:24098149
- LINC00242 (long independently transcribed non-coding RNA 242): enables, IPI with KRTAP10-7 PMID:25416956
- PAIP2: enables, IPI with PABPC1 PMID:11172725; IPI with PABPC1 PMID:14685257; IPI with UBR5 PMID:16601676; IPI with PABPC1 PMID:16601676; 8 more
- FZD3: enables, IPI with SFRP1 PMID:19277043
- GAL3ST2: enables, IPI with MTUS2 PMID:25416956
- ATL2: enables, IPI with YWHAZ PMID:15161933; IPI with UniProtKB:Q60870 PMID:19665976; IPI with UniProtKB:Q9ES97 PMID:19665976; IPI with UniProtKB:Q9ES97-3 PMID:19665976; 2 more
- TFAP2B: enables, IPI with CITED2 PMID:11694877; IPI with UBE2I PMID:12072434; IPI with CITED2 PMID:12586840; IPI with KCTD1 PMID:19115315; 5 more
- USP36: enables, IPI with DHX33 PMID:19615732; IPI with FBXW7 PMID:25775507; IPI with NTRK1, NEDD4L PMID:27445338; IPI with DHX33 PMID:28514442; 2 more
- CNGA3: enables, IPI with MIS18A PMID:32296183
- TAAR9: enables, IPI with UniProtKB:A5PKU2 PMID:32296183; IPI with SLC41A1 PMID:32296183; IPI with RAMP1 (occurs in plasma membrane) PMID:39083597; IPI with RAMP2 (occurs in plasma membrane) PMID:39083597; 1 more
- GIGYF1: enables, IPI with EGFR, AKT1, GRB10, GIGYF2 PMID:20878056; IPI with GRB10, CNOT9 PMID:20878056; IPI with CNOT9 PMID:20878056; IPI with EIF4E2 PMID:28698298; 38 more
- MYO16: enables, IPI with KIRREL3 (occurs in cytoplasm; occurs in neuron projection) PMID:25902260
- C12orf60: enables, IPI with ERP27 PMID:32296183
- ASIC3: enables, IPI with GRID2IP PMID:36115835; IPI with SDCBP PMID:36115835; IPI with NHERF1 PMID:36115835; IPI with PDZD2 PMID:36115835; 33 more
- BRD7: enables, IPI with HNRNPUL1 PMID:12489984; IPI with BLOC1S2 PMID:18329849; IPI with TP53 (occurs in nucleus) PMID:20228809; IPI with EP300 PMID:20228809; 2 more
- SCRIB: enables, IPI with WDR5 PMID:37725512; IPI with ARHGEF7 PMID:15182672; IPI with GIT1 PMID:15182672; IPI with LPP PMID:15649318; 501 more
- BPIFA2: enables, IPI with AGTRAP PMID:25416956; IPI with AGTRAP PMID:32296183; IPI with CMTM6 PMID:32296183; IPI with GRID2IP PMID:36115835; 20 more
- ACTR2: enables, IPI with AVIL, ACTR3 PMID:29058690; IPI with DNAI3 PMID:32128961
- CHRNA5: enables, IPI with LYPD6 PMID:27344019; IPI with CHRNB2 PMID:33961781; IPI with CHRNB2 PMID:8663494
- TLR4: enables, IPI with TOLLIP PMID:11441107; IPI with TIRAP PMID:11544529; IPI with SIGIRR PMID:12925853; IPI with NOX4 PMID:15356101; 31 more
- SGO2: enables, IPI with PPP2CA PMID:16541025; IPI with PPP2R5A PMID:16541025; IPI with PPP2CA PMID:17485487; IPI with CDCA8 PMID:20739936; 7 more
- KIAA1143: enables, IPI with CEP76 PMID:21516116; IPI with CEP76 PMID:25416956; IPI with CEP76 PMID:32296183
- JAK3: enables, IPI with NAP1L1 PMID:25852190; IPI with MAGED2 PMID:25852190; IPI with NAP1L1 PMID:32707033; IPI with MAGED2 PMID:32707033; 5 more
- FBXO15: enables, IPI with JPH3 PMID:32814053
- PPP1R2B: enables, IPI with PPP1CC PMID:21516116; IPI with PPP1CA PMID:25416956; IPI with PPP1CB PMID:25416956; IPI with PPP1CC PMID:32296183; 2 more
- KCNC3: enables, IPI with HAX1 PMID:26997484
- KRTAP5-6: enables, IPI with PLSCR1 PMID:25416956; IPI with SPRY2 PMID:25416956; IPI with GLRX3 PMID:25416956; IPI with RGS20 PMID:25416956; 95 more
- SSB: enables, IPI with UniProtKB:Q99IB8-PRO_0000045599 PMID:23552417; IPI with UniProtKB:Q99IB8-PRO_0000045603 PMID:23552417; IPI with UniProtKB:P19712-PRO_0000038050 PMID:24965446; IPI with UniProtKB:Q99IB8-PRO_0000045599 PMID:25616068; 4 more
- GGH: enables, IPI with SGTB PMID:32296183
- SEMA4D: enables, IPI with PLXNB1 PMID:20877282; IPI with PLXNB2 PMID:35922511; IPI with PLXNB3 PMID:35922511
- ANAPC16: enables, IPI with HSF2BP PMID:32296183
- TEFM (transcription elongation factor, mitochondrial): enables, IPI with POLRMT PMID:21278163; IPI with POLRMT (occurs in mitochondrion) PMID:21278163
- RDH14: enables, IPI with METAP2 PMID:33961781
- ZNF345: enables, IPI with EFEMP2 PMID:32296183; IPI with ZNF250 PMID:32296183; IPI with RNPS1 PMID:32296183; IPI with UniProtKB:G5E9A7 PMID:32814053; 3 more
- CAMSAP3: enables, IPI with KATNA1 PMID:24486153; IPI with KATNB1 PMID:24486153; IPI with MACF1 PMID:27693509; IPI with MACF1 PMID:27802168; 4 more
- ALK: enables, IPI with PTPRZ1 PMID:17681947; IPI with HSP90AB1 PMID:22939624; IPI with ALKAL2 (occurs in intracellular vesicle) PMID:26418745; IPI with ALKAL1 (occurs in intracellular vesicle) PMID:26418745; 7 more
- SPIN2A: enables, IPI with SPINDOC PMID:29061846
- CAPRIN1: enables, IPI with G3BP1 (occurs in cytoplasmic stress granule) PMID:18005740; IPI with GIGYF2 PMID:20696395; IPI with FXR2 PMID:21653829; IPI with G3BP1 (occurs in cytoplasmic stress granule) PMID:24981860; 10 more
- SMAD7: enables, IPI with COPS5 (occurs in cytoplasm) PMID:14993265; IPI with SMURF2 PMID:15231748; IPI with AXIN1 PMID:16601693; IPI with UniProtKB:Q99ML9 PMID:16601693; 16 more
